# oligohydramnios

Organism: Mus musculus
Source: Mouse Genome Informatics, Mammalian Phenotype annotations of single-gene genotypes

presence of an abnormally low amniotic fluid volume in the amniotic sac; the opposite of polyhydramnios

Genes whose perturbation gives this phenotype (1):
- Ret (ret proto-oncogene): Ret<tm1Cos>/Ret<tm1Cos> PMID:7595168

Identifier: MP:0012171
Synonyms: hypamnion; hypamnios; oligamnios; oligoamnios
Parent terms: is a abnormal fluid regulation
